microRNA: hsa-miR-196a-3p
Species: Homo sapiens
Database: DIANA-TarBase v9

Targets supported by HITS-CLIP (83):
ACTL6A AP2B1 APLP2 APP ARHGAP5 ATL2 B4GALT3 BARD1 CANT1 CBX5 CDCA7L CPD CPNE1 CRBN CSTF1 DDX21 DENND5A DHCR24 EIF4A2 ELOVL5 ENSG00000285505 ESRP1 ETNK1 FADS1 FASTKD5
FN1 FOXJ3 GNB2 HSPA14 HUWE1 ID3 INPP4B KDM1A KMT2C LRRC8A MAPK1IP1L MAT2B MBOAT2 MIOS MOB1A MSL2 MYC MYL12A NACC2 NCOA2 NCOA3 NFIA NIPBL OGA PABPC1
PARD3 PBRM1 PHB2 PHF12 PSMB7 PSMD3 PURB RABAC1 RACGAP1 RAD21 RAP1A RETSAT RNF103 RPN2 RPSA SLC2A13 SLF2 SMARCD1 SPPL2A STAM2 TM9SF2 TRAF4 TRPS1 TUBD1 UBR5
USP9X VCPIP1 WAC ZBED6 ZC3H11A ZNF280B ZNF664 ZNF827

Targets supported by HITS-CLIP, PAR-CLIP (2):
NCOA6 CENPF

Targets supported by Luciferase Reporter Assay (2):
NRP2, LSP1

Targets supported by PAR-CLIP (115):
MAGEA11, CD59, CENPL, ATF4, SNRK, EEF1D, FBXL18, S100A10, EIF3I, AOC2, DYNC2I2, MED28, DDX17, EPC1, ARAP2, ZMYM1, SLC43A1, FUBP3, PROSER1, PSMB6, EI24, TWSG1, FAM43A, RBM22, TUBA1B,
IRF1, SREK1IP1, LUC7L2, TP53BP2, PFN1, B4GAT1, CCNT1, CCDC32, AP3M1, FADS3, RFC3, ZBTB10, RPAP1, LATS1, WEE1, OXA1L, KLB, CMIP, NCAPD2, ITGB1, S100A16, STRADB, TMEM69, GRIP1, ENSA,
SPG21, CPSF2, PTBP1, CD3G, RNF4, LIMD1, SPOCK1, KCNMB1, THSD1, LIFR, PARP1, ATF7, FKBP1A, BMP2, GNAI2, KDELR1, WDR5, LGR4, ALG3, ENTREP3, KHSRP, AGAP1, PGBD1, PARP12, DCP1A,
PDE4D, PRKAR1A, NAV2, ZNF503, KDM6A, RAB5B, MAPK3, FAM174C, SLC44A1, SELENOI, TPM2, IRF2BP2, ABHD10, HOATZ, TOX4, WDR26, ODC1, ZBTB37, COPZ1, ERRFI1, SRM, ORMDL1, MRPS16, YARS1, SAV1,
CDK12, CCT2, VCL, CIZ1, ATF1, AKT1S1, GSPT1, RAP2A, TENT5A, CALM2, GTF3C4, N4BP1, TSLIG2, RAD23B, DNHD1
